Gene set: Hm syndrome
Species: Homo sapiens
Database: Enrichr library Rare Diseases AutoRIF Gene Lists
Set type: genes associated with a disease
Resource: https://amp.pharm.mssm.edu/geneshot/

Genes (261):
VWA2, DCC, RIGI, NAPB, DROSHA, SLC6A4, ADIPOQ, CDKN1C, CRH, NKX2-5, SOD2, HMOX1, HSD11B1, CD68, ASL, ZMPSTE24, CXCR5, TRAF2, FEV, APP, TOP1, ECD, KCNJ2, HSD11B2, CEBPA,
LHX4, MAPT, ATM, MUC1, GSKIP, PSMD2, HESX1, CCL5, TERT, MTOR, AMH, IL10, CNP, VHL, SERPINE1, TPH1, IL7R, CCS, TFPI, LSS, EGR1, PAX5, GPR101, IGF1R, ATP1A2,
PPARG, ATRX, PTH, CXCR3, ELL, IGFBP3, PKD2, EFS, BMF, CIC, PDGFRA, SOX2, GDF3, ADAMTS13, MORN1, SRP72, APOB, VIP, DICER1, PALM, SHBG, GHR, POLE, FRAS1, CKS1B,
HP, STXBP1, SLA, SMARCAL1, MARS1, BAD, TG, ATP7A, VASP, KL, FOXP3, YY1, CFI, OTX2, RUNX1, DYSF, FIP1L1, KIT, CCN2, DMD, PTS, APCS, SCN1A, APC, KCNQ1,
ITCH, CYP11B1, PTHLH, CBL, PRKN, CHM, CHIA, DNMT1, PROKR2, TNFRSF12A, ERN1, PRRT2, ABCG2, FAP, CGN, PDZD2, IL17C, RIOX2, TREX1, DYRK1A, CCR6, CARS1, MAOA, PROK2, TYR,
CYP1A1, MMP9, HLA-A, CYP2C19, SSB, CD274, TF, PLOD1, CHGA, GATA2, HLA-B, ATP1A3, PMS2, CAD, AVP, TNFRSF1A, NPY, GSTM1, NFKB2, DNMT3B, CBS, GP2, TRIO, VIM, KRAS,
DDX41, PKHD1, FGFR2, C9orf72, EPHX1, TST, CALCA, CD46, SOD1, NISCH, NIPA1, HPRT1, TNF, NRAS, MSLN, ATG2B, PAH, SARS1, SST, CCL2, LORICRIN, SPTBN5, SLC2A3, BRAF, STS,
FOXC1, MYH9, LAMP1, SLC2A1, TIMP1, RPS14, TBX1, CLDN1, MAF, LMNA, OSCAR, HRAS, MC2R, ANKRD26, SKIC2, CLTCL1, PTPN11, TTPA, IGF2, MPO, THY1, SCD, EMD, MCC, STAR,
RHO, FAS, NODAL, MLH1, CSF3R, IGF1, RORB, PDF, FGA, OTC, CTNNB1, NAT2, SRI, CCK, CRP, GK, MAG, MCAM, PTEN, GP5, RET, MOK, MAL, VANGL1, HTR4,
BDNF, CA9, KMT2A, IGFALS, MEFV, CSK, DBP, SOX3, SKIC3, UBC, HTR3A, NAT1, POR, ERG, CHRNA7, TRAPPC9, CFH, ALMS1, ETV6, MARCO, DST, TNFSF12, GSTP1, MAML2, UBE3A,
ICAM1, TLE5, POMC, GSTT1, CD4, NOP53, SLC2A10, MTREX, STRA6, CACNA1A, GPI
